Organism: Caenorhabditis elegans
Source: Gene Ontology annotations
Aspect: molecular function
Evidence codes: IEA electronic annotation

Genes annotated directly (1):
- Y49A3A.3 (tRNA:m(4)X modification enzyme TRM13): enables, IEA

GO term: tRNA (cytidine(4)/adenine(4)-2'-O-ribose)-methyltransferase activity
Catalysis of the reaction: cytidine(4) in tRNA + S-adenosyl-L-methionine = 2'-O-methylcytidine(4) in tRNA + S-adenosyl-L-homocysteine + H+. Acts on  cytidine(4) on tRNAPro and tRNAGly(GCC), and on adenosine(4) in tRNAHis.
Identifier: GO:0140386
Parent terms: is a tRNA (adenine) methyltransferase activity; is a tRNA (cytidine) methyltransferase activity
